RIFL
Caenorhabditis elegans, Alliance of Genome Resources curated wild-type expression

Ring interneuron

Identifier: WBbt:0003936
Parent terms: is a retrovesicular ganglion neuron; is a RIF

Genes expressed here (46):
- ceh-89 (Homeodomain-only protein): (L4 larva Ce, expression assay) PMID:32814896
- ceh-30 (Homeobox protein ceh-30): (L4 larva Ce, in situ reporter) PMID:32814896
- gakh-1 (Protein kinase domain-containing protein): (Nematoda Life Stage, in situ reporter) PMID:29301909
- ceh-16 (Homeobox protein engrailed-like ceh-16): (L4 larva Ce, in situ reporter) PMID:32814896
- unc-47 (Vesicular GABA transporter): (Nematoda Life Stage, in situ reporter) PMID:27740909
- dop-5 (G-protein coupled receptors family 1 profile domain-containing protein): (Nematoda Life Stage, in situ reporter) PMID:27984591
- glr-4 (GLutamate Receptor family (AMPA)): (Nematoda Life Stage, in situ reporter) PMID:11222641
- lin-11 (Protein lin-11): (L4 larva Ce, in situ reporter) PMID:28215941; (Nematoda Life Stage, in situ reporter) PMID:28215941; 2 more
- plc-1 (1-phosphatidylinositol 4,5-bisphosphate phosphodiesterase epsilon-1;Phosphoinositide phospholipase C): (Nematoda Life Stage, in situ reporter) PMID:23887678
- ceh-48 (One cut domain family member): (L4 larva Ce, in situ reporter) PMID:32814896
- unc-8 (Degenerin unc-8): (Nematoda Life Stage, in situ reporter) PMID:33378642
- ceh-21 (Homeobox protein ceh-21): (L4 larva Ce, in situ reporter) PMID:32814896
- oig-1 (Immunoglobulin domain-containing protein oig-1): (Nematoda Life Stage, in situ reporter) PMID:33378642
- top-1 (DNA topoisomerase 1): (Nematoda Life Stage, in situ reporter) PMID:22452997
- unc-62 (Homeobox protein unc-62): (L4 larva Ce, in situ reporter) PMID:32814896
- ceh-100 (Homeobox domain-containing protein): (L4 larva Ce, expression assay) PMID:32814896
- unc-17 (Vesicular acetylcholine transporter unc-17): (Nematoda Life Stage, in situ reporter) PMID:26705699
- unc-9 (Innexin;Innexin unc-9): (Nematoda Life Stage, in situ reporter) PMID:19621339
- pbo-5 (Proton-gated ion channel subunit pbo-5): (Nematoda Life Stage, in situ reporter) PMID:18191228
- sra-11 (Serpentine receptor class alpha-11): (Nematoda Life Stage, in situ reporter) PMID:29293491; (Nematoda Life Stage, in situ reporter) PMID:15177025
- exc-7 (RRM domain-containing protein): (newly molted young adult hermaphrodite Ce, expression assay) PMID:32550450
- ceh-82 (Homeobox domain-containing protein): (L4 larva Ce, in situ reporter) PMID:32814896
- ceh-88 (Homeobox domain-containing protein): (L4 larva Ce, in situ reporter) PMID:32814896
- srab-3 (Serpentine Receptor, class AB (class A-like)): (Nematoda Life Stage, in situ reporter) PMID:29293491
- ceh-20 (Homeobox protein ceh-20): (L4 larva Ce, expression assay) PMID:32814896
- odr-2 (Homolog of Odr-2 (Two);Protein quiver;Protein sleepless): (Nematoda Life Stage, in situ reporter) PMID:33378642; (Nematoda Life Stage, in situ reporter) PMID:11139503
- ceh-74 (Homeobox domain-containing protein): (L4 larva Ce, in situ reporter) PMID:32814896
- ceh-38 (Homeobox protein ceh-38;One cut domain family member): (L4 larva Ce, in situ reporter) PMID:32814896
- ceh-18 (Homeobox protein ceh-18;POU domain protein): (L4 larva Ce, in situ reporter) PMID:32814896
- ceh-39 (Homeobox protein ceh-39): (L4 larva Ce, in situ reporter) PMID:32814896
- ceh-41 (Homeobox domain-containing protein): (L4 larva Ce, in situ reporter) PMID:32814896
- C15C8.4 (Alpha-2-macroglobulin RAP C-terminal domain-containing protein): (Nematoda Life Stage, in situ reporter) PMID:33378642
- vab-3 (Paired box protein 6 homolog): (L4 larva Ce, in situ reporter) PMID:32814896
- zag-1 (Zinc finger E-box-binding homeobox protein zag-1): (L4 larva Ce, in situ reporter) PMID:32814896; (Nematoda Life Stage, in situ reporter) PMID:30291162
- ceh-44 (Homeobox protein cut-like ceh-44): (L4 larva Ce, expression assay) PMID:32814896
- magi-1 (Guanylate kinase;Membrane-associated guanylate kinase, WW and PDZ domain-containing protein 2;PDZ domain-containing protein): (Nematoda Life Stage, in situ reporter) PMID:19551147
- syg-1 (Ig-like domain-containing protein;Synaptogenesis protein syg-1): (Nematoda Life Stage, in situ reporter) PMID:19341471
- unc-6 (Netrin unc-6): (Nematoda Life Stage, in situ reporter) PMID:8562088; (Nematoda Life Stage, RNA in situ) PMID:29429615
- pdfr-1 (Calcitonin receptor-like protein 1): (Nematoda Life Stage, in situ reporter) PMID:23143519
- lin-29 (C2H2-type domain-containing protein;Zinc finger transcription factor lin-29): (L4 larva Ce, expression assay) PMID:30599092; (adult Ce, expression assay) PMID:30599092
- ceh-58 (Homeobox domain-containing protein): (L4 larva Ce, expression assay) PMID:32814896
- unc-7 (Innexin;Innexin unc-7): (Nematoda Life Stage, in situ reporter) PMID:19621339
- rig-6 (Contactin rig-6): (Nematoda Life Stage, in situ reporter) PMID:19341471
- cho-1 (High-affinity choline transporter 1): (Nematoda Life Stage, in situ reporter) PMID:26705699; (Nematoda Life Stage, in situ reporter) PMID:33378642
- riok-1 (Serine/threonine-protein kinase RIO1): (Nematoda Life Stage, in situ reporter) PMID:24929033
- glr-5 (GLutamate Receptor family (AMPA)): (Nematoda Life Stage, in situ reporter) PMID:11222641
